Compound: 3-Hydroxypropionic acid
Species: Homo sapiens
Database: DSigDB
Evidence: text mining of abstracts

Genes named with it (4):
- CFB (complement factor B): PMID 24558040, 24532073, 23918087, 23330917, 23435886, 24206647
- NDUFA5 (NADH:ubiquinone oxidoreductase subunit A5): PMID 23794046, 23022570, 21714912, 20862513, 21723339, 23955006
- ALDH1B1 (aldehyde dehydrogenase 1 family member B1): PMID 24426145, 24788379, 23297067, 22024131, 22561235, 21186120
- DECR1 (2,4-dienoyl-CoA reductase 1): PMID 24073271, 24502850, 21723339, 24831709, 23955006
